Factor: TRPS1 (transcriptional repressor GATA binding 1) (part 2 of 14)
Species: Homo sapiens
Database: GTRD 20.06
Method: at least one ChIP-seq meta-cluster of the factor in the promoter, -1000 to +100 bp from the transcription start site

Bound genes, continued:
AC135050.1, AC135050.3, AC135050.5, AC135050.6, AC135178.2, AC135178.4, AC135178.6, AC135371.1, AC135388.1, AC135782.3, AC136285.2, AC136469.1, AC136475.3, AC136475.4, AC136475.5, AC136475.7, AC136475.9, AC136618.1, AC136628.1, AC136628.4, AC136698.1, AC137590.1, AC137590.2, AC137630.3, AC137834.2,
AC137932.3, AC137936.1, AC138028.4, AC138028.6, AC138057.1, AC138207.1, AC138207.4, AC138230.1, AC138393.3, AC138466.1, AC138466.3, AC138512.1, AC138761.4, AC138811.1, AC138904.3, AC138932.2, AC138932.5, AC138956.2, AC139149.1, AC139491.3, AC139493.2, AC139530.1, AC139712.3, AC139718.1, AC139720.2,
AC139768.1, AC139792.1, AC139887.1, AC139887.3, AC139887.4, AC140118.1, AC141002.1, AC142472.1, AC144450.1, AC144831.1, AC144836.1, AC145124.1, AC145207.1, AC145207.2, AC145207.6, AC145207.7, AC145285.2, AC145285.3, AC145285.6, AC145423.2, AC145423.3, AC147067.1, AC147067.2, AC147651.3, AC148476.1,
AC211433.2, AC211476.2, AC231533.1, AC233280.1, AC233701.1, AC233702.9, AC233728.1, AC233976.1, AC233992.3, AC234582.2, AC234917.1, AC239799.1, AC239800.2, AC239802.1, AC239803.1, AC241644.2, AC242426.2, AC242426.3, AC242842.1, AC242988.1, AC243547.2, AC243571.2, AC243585.1, AC243585.2, AC243654.1,
AC243654.3, AC243773.1, AC243773.2, AC243829.1, AC243830.3, AC243960.3, AC243965.2, AC244090.3, AC244197.2, AC244250.1, AC244453.1, AC244453.2, AC244517.11, AC244517.4, AC244517.7, AC244517.9, AC245014.1, AC245014.3, AC245036.5, AC245041.2, AC245052.1, AC245052.7, AC245060.2, AC245100.1, AC245100.6,
AC245128.3, AC245140.1, AC245140.2, AC245164.1, AC245427.1, AC245748.3, AC245884.1, AC245884.8, AC246785.3, AC246787.2, AC253536.3, AC253536.6, AC254629.1, AC254633.1, ACAA1, ACAA2, ACACA, ACACB, ACAD10, ACAD11, ACAD8, ACAD9, ACADL, ACADM, ACADS,
ACADSB, ACADVL, ACAN, ACAP1, ACAP2, ACAP3, ACAT1, ACAT2, ACBD3, ACBD4, ACBD5, ACBD7, ACCS, ACCSL, ACD, ACE, ACE2, ACE2-DT, ACER1, ACER2, ACER3, ACHE, ACIN1, ACKR1, ACKR2,
ACKR3, ACKR5, ACLY, ACMSD, ACO1, ACO2, ACOT1, ACOT11, ACOT12, ACOT13, ACOT2, ACOT4, ACOT6, ACOT7, ACOT8, ACOT9, ACOX1, ACOX2, ACOX3, ACOXL, ACP1, ACP2, ACP3, ACP4, ACP5,
ACP6, ACP7, ACR, ACRBP, ACRP1, ACSBG1, ACSBG2, ACSF2, ACSF3, ACSL1, ACSL3, ACSL4, ACSL5, ACSL6, ACSL6-AS1, ACSM1, ACSM2A, ACSM3, ACSM5, ACSM6, ACSS1, ACSS2, ACSS3, ACTA1, ACTA2,
ACTB, ACTBL2, ACTBP1, ACTBP14, ACTC1, ACTE1P, ACTG1, ACTG1P12, ACTG1P14, ACTG1P15, ACTG1P16, ACTG1P25, ACTG2, ACTL10, ACTL11P, ACTL6A, ACTL6B, ACTL7A, ACTL8, ACTL9, ACTMAP, ACTN1, ACTN1-DT, ACTN2, ACTN3,
ACTN4, ACTN4P1, ACTP1, ACTR10, ACTR1A, ACTR1B, ACTR2, ACTR3, ACTR3-AS1, ACTR3B, ACTR3C, ACTR3P2, ACTR5, ACTR6, ACTR8, ACTRT2, ACTRT3, ACVR1, ACVR1B, ACVR1C, ACVR2A, ACVR2B, ACVR2B-AS1, ACVRL1, ACY1,
ACY3, ACYP1, ACYP2, AD000671.3, AD001527.1, ADA, ADA2, ADAD1, ADAD2, ADAD2-AS1, ADAM10, ADAM11, ADAM12, ADAM15, ADAM17, ADAM18, ADAM19, ADAM19-AS1, ADAM1B, ADAM2, ADAM20P3, ADAM21P1, ADAM22, ADAM23, ADAM24P,
ADAM29, ADAM30, ADAM32, ADAM33, ADAM5, ADAM8, ADAM9, ADAMTS1, ADAMTS10, ADAMTS12, ADAMTS13, ADAMTS14, ADAMTS15, ADAMTS16, ADAMTS16-DT, ADAMTS17, ADAMTS18, ADAMTS19, ADAMTS2, ADAMTS20, ADAMTS3, ADAMTS4, ADAMTS5, ADAMTS6, ADAMTS7,
ADAMTS7P1, ADAMTS7P3, ADAMTS7P4, ADAMTS8, ADAMTS9, ADAMTS9-AS1, ADAMTS9-AS2, ADAMTSL1, ADAMTSL2, ADAMTSL3, ADAMTSL4, ADAMTSL4-AS2, ADAMTSL5, ADAP1, ADAP2, ADAR, ADARB1, ADARB2, ADARB2-AS1, ADAT1, ADAT2, ADAT3, ADCK1, ADCK2, ADCK5,
ADCY1, ADCY10, ADCY10P1, ADCY2, ADCY3, ADCY4, ADCY5, ADCY6, ADCY6-DT, ADCY7, ADCY8, ADCY9, ADCYAP1, ADCYAP1R1, ADD1, ADD2, ADD3, ADD3-AS1, ADGB, ADGB-DT, ADGRA1, ADGRA2, ADGRA3, ADGRA3P1, ADGRB1,
ADGRB2, ADGRB3, ADGRD1, ADGRD2, ADGRE2, ADGRE3, ADGRE5, ADGRF1, ADGRF3, ADGRF4, ADGRF5, ADGRF5P1, ADGRG1, ADGRG2, ADGRG3, ADGRG4, ADGRG5, ADGRG6, ADGRG7, ADGRL1, ADGRL1-AS1, ADGRL2, ADGRL3, ADGRL4, ADGRV1,
ADH4, ADH5, ADH5P3, ADH5P5, ADHFE1, ADI1, ADIG, ADIPOQ, ADIPOR1, ADIPOR2, ADIRF, ADISSP, ADK, ADM, ADM2, ADNP, ADNP-AS1, ADNP2, ADO, ADORA1, ADORA2A, ADORA2A-AS1, ADORA2B, ADORA3, ADPGK,
ADPGK-AS1, ADPRH, ADPRHL1, ADPRM, ADPRS, ADRA1A, ADRA1B, ADRA1D, ADRA2A, ADRA2B, ADRA2C, ADRB1, ADRB2, ADRM1, ADSL, ADSS1, ADSS2, ADTRP, AEBP1, AEBP2, AEN, AF015720.1, AF038458.2, AF064858.3, AF064860.1,
AF106564.1, AF107885.2, AF111167.1, AF111169.1, AF121898.1, AF124730.1, AF129075.2, AF129408.1, AF131215.5, AF131216.4, AF186192.1, AF186192.3, AF213884.3, AF235103.1, AF240627.1, AFAP1, AFAP1L1, AFAP1L2, AFDN, AFF1, AFF2, AFF3, AFF4, AFF4-DT, AFG1L,
AFG2A, AFG2B, AFG3L1P, AFG3L2, AFM, AFMID, AFTPH, AGA, AGAP1, AGAP1-IT1, AGAP11, AGAP2, AGAP2-AS1, AGAP3, AGAP5, AGBL1, AGBL2, AGBL3, AGBL4, AGBL4-AS1, AGBL4-IT1, AGBL5, AGBL5-AS1, AGER, AGFG1,
AGFG2, AGGF1, AGGF1P4, AGGF1P6, AGGF1P7, AGGF1P8, AGK, AGK-DT, AGL, AGMAT, AGMO, AGO1, AGO2, AGO3, AGO4, AGPAT1, AGPAT2, AGPAT3, AGPAT4, AGPAT5, AGPS, AGPS-DT, AGR2, AGR3, AGRN,
AGT, AGTPBP1, AGTR1, AGTRAP, AGXT, AHCTF1, AHCY, AHCYL1, AHCYL2, AHCYP2, AHCYP4, AHDC1, AHI1, AHI1-DT, AHNAK, AHNAK2, AHR, AHRR, AHSA1, AHSA2P, AIDA, AIDAP2, AIF1L, AIFM1, AIFM1P1,
AIFM2, AIFM3, AIG1, AIG1P1, AIMP1, AIMP2, AIP, AIPL1, AIRE, AIRIM, AJ009632.2, AJ011931.1, AJAP1, AJM1, AJUBA, AK1, AK2, AK3, AK3P4, AK3P7, AK4, AK5, AK6, AK6P1, AK7,
AK8, AK9, AKAIN1, AKAP1, AKAP1-DT, AKAP10, AKAP11, AKAP12, AKAP13, AKAP14, AKAP17A, AKAP19, AKAP2, AKAP3, AKAP5, AKAP6, AKAP7, AKAP8, AKAP8L, AKAP9, AKIP1, AKIRIN1, AKIRIN2, AKNA, AKNAD1,
AKR1A1, AKR1B1, AKR1B10, AKR1B15, AKR1C1, AKR1C2, AKR1C3, AKR1C7P, AKR1D1, AKR1E2, AKR7A2, AKR7A3, AKR7L, AKT1, AKT1S1, AKT2, AKT3, AKT3-IT1, AKTIP, AL008582.1, AL008635.1, AL008636.1, AL008638.3, AL008638.4, AL008638.5,
AL008718.2, AL008721.2, AL008723.1, AL008729.2, AL009181.1, AL020994.1, AL020994.3, AL020996.1, AL020997.2, AL021153.1, AL021391.1, AL021408.1, AL021578.1, AL021707.1, AL021707.3, AL021707.4, AL021707.5, AL021707.6, AL021707.7, AL021707.8, AL021807.1, AL021878.2, AL022067.1, AL022157.1, AL022313.2,
AL022313.4, AL022315.1, AL022318.1, AL022322.1, AL022322.2, AL022323.2, AL022323.3, AL022323.4, AL022328.1, AL022328.3, AL022329.2, AL022329.3, AL022334.2, AL022724.2, AL023284.4, AL023584.1, AL023693.1, AL023803.3, AL023806.1, AL023881.1, AL024474.2, AL031118.1, AL031123.2, AL031186.1, AL031280.1,
AL031289.1, AL031428.1, AL031432.1, AL031432.3, AL031584.3, AL031587.2, AL031587.3, AL031587.4, AL031593.1, AL031595.2, AL031600.2, AL031600.3, AL031651.1, AL031658.2, AL031663.3, AL031665.2, AL031666.3, AL031668.1, AL031674.1, AL031709.1, AL031710.2, AL031714.1, AL031717.1, AL031768.1, AL031775.1,
AL031775.2, AL031848.2, AL031985.3, AL033381.1, AL033384.1, AL033384.2, AL033528.2, AL033539.1, AL033543.1, AL034347.1, AL034349.1, AL034374.1, AL034376.2, AL034428.1, AL034548.1, AL035045.1, AL035250.2, AL035404.2, AL035420.2, AL035420.3, AL035425.2, AL035427.1, AL035458.2, AL035461.2, AL035541.1,
AL035658.1, AL035691.1, AL035701.1, AL035706.1, AL049536.1, AL049539.1, AL049555.1, AL049569.1, AL049594.1, AL049597.2, AL049629.1, AL049651.2, AL049775.2, AL049777.1, AL049780.2, AL049794.2, AL049796.1, AL049836.2, AL049840.3, AL049840.4, AL049870.3, AL049871.1, AL049874.3, AL050320.1, AL050327.1,
AL050338.1, AL050343.2, AL050403.2, AL050404.1, AL078581.4, AL078587.1, AL078590.1, AL078599.2, AL078612.1, AL078645.1, AL079304.1, AL079307.2, AL080251.1, AL080276.2, AL080317.1, AL096701.3, AL096814.1, AL096828.3, AL096869.3, AL109614.1, AL109811.1, AL109811.2, AL109811.4, AL109837.2, AL109914.1,
AL109923.1, AL109930.1, AL109936.2, AL109945.1, AL109954.2, AL109976.1, AL110115.1, AL110115.2, AL110292.1, AL110504.1, AL117190.2, AL117332.1, AL117335.1, AL117341.1, AL117350.1, AL117378.2, AL117379.1, AL117382.2, AL118522.1, AL118556.1, AL118558.3, AL118558.4, AL121578.3, AL121580.1, AL121583.1,
AL121612.1, AL121655.1, AL121672.1, AL121672.3, AL121759.2, AL121760.1, AL121761.1, AL121768.1, AL121772.3, AL121782.1, AL121790.2, AL121796.1, AL121809.2, AL121820.2, AL121829.2, AL121845.4, AL121885.1, AL121890.2, AL121890.5, AL121895.2, AL121901.1, AL121906.1, AL121906.2, AL121929.1, AL121944.1,
AL121985.1, AL121987.1, AL121989.1, AL121992.2, AL122017.1, AL122035.1, AL122125.1, AL132642.1, AL132655.2, AL132656.3, AL132657.2, AL132711.1, AL132712.1, AL132712.2, AL132765.2, AL132801.1, AL132855.1, AL132857.1, AL132875.2, AL133163.2, AL133230.1, AL133232.1, AL133240.1, AL133243.1, AL133243.2,
AL133243.3, AL133245.1, AL133255.1, AL133268.2, AL133268.3, AL133297.1, AL133304.1, AL133304.3, AL133320.2, AL133342.1, AL133343.1, AL133346.1, AL133355.1, AL133368.2, AL133372.2, AL133387.1, AL133396.2, AL133406.3, AL133410.1, AL133467.2, AL133481.1, AL133492.1, AL133499.1, AL133551.1, AL133553.1,
AL135786.2, AL135905.1, AL135923.1, AL135960.1, AL136115.1, AL136115.2, AL136131.3, AL136141.1, AL136164.4, AL136172.1, AL136181.1, AL136221.1, AL136295.2, AL136295.6, AL136295.7, AL136298.1, AL136301.1, AL136304.1, AL136307.1, AL136309.4, AL136361.1, AL136376.1, AL136526.1, AL136982.7, AL136984.1,
AL136985.2, AL137002.1, AL137009.1, AL137024.1, AL137026.1, AL137027.1, AL137060.3, AL137071.1, AL137076.1, AL137078.1, AL137127.1, AL137220.1, AL137224.1, AL137230.1, AL137244.1, AL137246.1, AL137246.2, AL137779.1, AL137784.2, AL137798.1, AL137802.1, AL137802.2, AL137856.1, AL138731.1, AL138760.1,
AL138762.1, AL138767.1, AL138787.2, AL138799.2, AL138812.1, AL138831.1, AL138831.2, AL138885.2, AL138899.1, AL138963.1, AL138966.2, AL138995.1, AL139023.1, AL139035.1, AL139081.1, AL139099.1, AL139099.2, AL139099.4, AL139120.1, AL139123.1, AL139142.1, AL139161.1, AL139193.1, AL139246.4, AL139246.5,
AL139254.1, AL139280.1, AL139286.2, AL139287.1, AL139288.1, AL139316.1, AL139317.1, AL139317.3, AL139349.1, AL139383.1, AL139384.2, AL139397.1, AL139407.1, AL139412.1, AL139420.2, AL139424.1, AL139807.1, AL139824.1, AL157359.1, AL157373.2, AL157392.3, AL157392.4, AL157392.5, AL157400.3, AL157400.5,
AL157414.1, AL157414.2, AL157813.1, AL157831.2, AL157871.5, AL157871.6, AL157888.1, AL157904.1, AL157932.1, AL157937.1, AL157938.2, AL158042.1, AL158055.1, AL158071.4, AL158147.1, AL158151.3, AL158151.4, AL158152.2, AL158163.2, AL158166.1, AL158196.1, AL158211.3, AL158211.4, AL158834.1, AL158834.2,
AL158835.2, AL158847.1, AL159153.1, AL160004.1, AL160006.1, AL160035.1, AL160153.1, AL160163.1, AL160271.2, AL160286.3, AL160290.1, AL160291.1, AL160313.1, AL160408.2, AL160408.4, AL160411.1, AL161421.1, AL161638.1, AL161638.2, AL161640.1, AL161645.1, AL161668.1, AL161669.3, AL161729.1, AL161729.2,
AL161729.3, AL161756.1, AL161772.1, AL161782.1, AL161785.2, AL161785.3, AL161891.1, AL161908.2, AL161909.2, AL161937.1, AL162151.1, AL162171.1, AL162231.2, AL162253.1, AL162258.2, AL162274.1, AL162274.2, AL162311.3, AL162386.2, AL162390.1, AL162391.1, AL162412.1, AL162426.1, AL162430.2, AL162497.1,
AL162511.1, AL162591.2, AL162595.2, AL162713.1, AL162724.1, AL162726.4, AL162727.1, AL162734.1, AL162741.1, AL163953.1, AL163974.1, AL352984.1, AL353052.2, AL353152.1, AL353581.1, AL353600.1, AL353615.1, AL353622.2, AL353651.1, AL353658.2, AL353708.1, AL353708.3, AL353732.1, AL353743.2, AL353770.3,
AL353770.4, AL353771.1, AL353801.3, AL353803.2, AL353803.4, AL353804.1, AL353804.2, AL354696.1, AL354707.1, AL354726.1, AL354733.2, AL354811.1, AL354813.1, AL354824.1, AL354836.1, AL354861.2, AL354861.3, AL354872.2, AL354892.1, AL354893.2, AL354919.1, AL354919.2, AL354956.1, AL354984.2, AL355001.1,
AL355001.2, AL355075.3, AL355075.4, AL355076.2, AL355102.5, AL355297.2, AL355306.2, AL355310.3, AL355314.1, AL355376.1, AL355472.2, AL355482.1, AL355482.2, AL355483.1, AL355483.2, AL355490.2, AL355578.1, AL355581.1, AL355802.3, AL355803.1, AL355810.1, AL355834.1, AL355870.1, AL355990.2, AL355994.3,
AL356017.1, AL356019.1, AL356019.2, AL356055.1, AL356124.2, AL356218.1, AL356277.2, AL356299.2, AL356309.1, AL356309.2, AL356310.1, AL356364.1, AL356441.1, AL356481.2, AL356481.3, AL356488.2, AL356489.1, AL356652.1, AL356740.1, AL356740.3, AL356752.1, AL356859.1, AL356966.1, AL357033.1, AL357033.3,
AL357052.1, AL357054.3, AL357054.4, AL357078.1, AL357078.2, AL357127.1, AL357140.2, AL357172.1, AL357314.1, AL357558.1, AL357673.2, AL358332.1, AL358334.1, AL358394.1, AL358472.3, AL358472.4, AL358473.1, AL358613.2, AL358781.1, AL358790.1, AL358933.1, AL358937.1, AL359081.1, AL359091.3, AL359091.5,
AL359095.1, AL359182.1, AL359232.1, AL359237.1, AL359258.2, AL359317.1, AL359397.1, AL359551.1, AL359555.1, AL359636.2, AL359643.2, AL359693.1, AL359694.2, AL359697.1, AL359706.1, AL359710.1, AL359711.2, AL359715.1, AL359715.2, AL359715.3, AL359764.1, AL359771.1, AL359851.1, AL359878.1, AL359915.1,
AL359921.2, AL359962.1, AL359979.1, AL360012.1, AL360091.1, AL360091.3, AL360157.1, AL360181.1, AL360181.2, AL360181.4, AL360182.2, AL360219.1, AL360268.1, AL360268.2, AL365181.4, AL365184.1, AL365255.1, AL365258.1, AL365295.1, AL365318.1, AL365330.1, AL365356.1, AL365356.3, AL365356.4, AL365436.2,
AL389889.1, AL390066.1, AL390195.1, AL390254.1, AL390294.1, AL390718.1, AL390719.2, AL390728.6, AL390774.2, AL390778.1, AL390778.2, AL390816.1, AL390816.2, AL390835.1, AL390860.1, AL390866.1, AL390961.2, AL391069.3, AL391095.1, AL391095.3, AL391097.2, AL391119.1, AL391262.1, AL391335.1, AL391421.1,
AL391422.2, AL391422.3, AL391497.1, AL391834.1, AL391834.2, AL391988.1, AL392046.1, AL392083.1, AL392086.1, AL392172.1, AL441943.1, AL441943.2, AL442071.1, AL442125.1, AL442125.2, AL442128.2, AL445183.1, AL445190.1, AL445222.1, AL445237.1, AL445248.1, AL445288.1, AL445307.1, AL445309.1, AL445423.1,
AL445430.2, AL445471.2, AL445490.1, AL445584.2, AL445623.1, AL445645.1, AL445685.1, AL449266.1, AL449423.1, AL450003.1, AL450263.1, AL450267.1, AL450306.1, AL450322.1, AL450327.1, AL450344.2, AL450344.3, AL450426.1, AL450442.1, AL450468.2, AL450469.1, AL450990.1, AL450992.1, AL451007.2, AL451042.1,
AL451049.1, AL451064.1, AL451069.2, AL451085.1, AL451137.2, AL499627.1, AL499627.2, AL500522.1, AL512288.1, AL512303.1, AL512306.3, AL512380.1, AL512380.2, AL512444.1, AL512488.1, AL512598.1, AL512604.3, AL512625.2, AL512770.1, AL513128.1, AL513190.1, AL513211.1, AL513218.1, AL513304.1, AL513314.1,
AL513320.1, AL513321.2, AL513323.1, AL513327.1, AL513412.1, AL513477.2, AL513523.4, AL583722.1, AL583722.2, AL583722.3, AL583722.4, AL583804.1, AL583839.1, AL583856.2, AL589642.2, AL589739.1, AL589745.2, AL589765.2, AL589765.4, AL589765.7, AL589843.1, AL589935.1, AL589990.1, AL590068.1, AL590133.1,
AL590438.1, AL590483.1, AL590560.2, AL590609.3, AL590644.1, AL590666.1, AL590666.3, AL590705.1, AL590714.1, AL590730.1, AL590787.1, AL590822.1, AL590822.2, AL591222.1, AL591503.1, AL591504.1, AL591623.1, AL591643.1, AL591767.1, AL591845.1, AL591848.3, AL591895.1, AL592071.1, AL592078.1, AL592114.3,
AL592146.1, AL592148.3, AL592166.1, AL592211.1, AL592295.4, AL592309.2, AL592424.1, AL592430.2, AL592435.2, AL592464.1, AL592464.2, AL592494.2, AL596087.3, AL596094.1, AL596202.1, AL596244.1, AL596442.2, AL603832.1, AL603839.1, AL603839.2, AL603840.1, AL603910.1, AL604028.1, AL606468.1, AL606491.1,
AL606534.1, AL606760.2, AL606834.1, AL606970.2, AL611929.1, AL627171.1, AL645608.1, AL645608.2, AL645608.4, AL645608.5, AL645608.8, AL645924.1, AL645939.4, AL645941.1, AL645941.3, AL662791.1, AL662797.1, AL662844.3, AL662844.4, AL663074.1, AL669970.2, AL669970.3, AL670729.2, AL672277.1, AL683807.2,
AL683813.1, AL683887.1, AL691403.2, AL691432.2, AL691459.1, AL691482.3, AL713866.1, AL713965.1, AL731533.1, AL731571.1, AL731575.1, AL731577.1, AL731577.2, AL732292.2, AL732314.6, AL732437.1, AL772155.1, AL772202.1, AL772337.2, AL807752.2, AL807752.3, AL807752.5, AL807757.1, AL807757.2, AL844908.1,
AL844908.2, AL928654.2, AL928921.1, AL929472.3, ALAD, ALAS1, ALCAM, ALDH16A1, ALDH18A1, ALDH1A1, ALDH1A2, ALDH1A3, ALDH1A3-AS1, ALDH1B1, ALDH1L1, ALDH1L1-AS2, ALDH1L2, ALDH2, ALDH3A1, ALDH3A2, ALDH3B1, ALDH3B2, ALDH4A1, ALDH5A1, ALDH6A1,
ALDH7A1, ALDH7A1P1, ALDH8A1, ALDH9A1, ALDOA, ALDOB, ALDOC, ALG1, ALG10, ALG10B, ALG11, ALG12, ALG13, ALG14, ALG1L10P, ALG1L1P, ALG1L5P, ALG1L8P, ALG1L9P, ALG2, ALG3, ALG5, ALG6, ALG8, ALG9,
ALK, ALKAL1, ALKAL2, ALKBH1, ALKBH2, ALKBH3, ALKBH3-AS1, ALKBH4, ALKBH5, ALKBH6, ALKBH7, ALKBH8, ALLC, ALMS1, ALMS1P1, ALOX12, ALOX12B, ALOX12P2, ALOX15, ALOX15P2, ALOX5, ALOX5AP, ALOXE3, ALPG, ALPI,
ALPK1, ALPK2, ALPK2-AS1, ALPK3, ALPL, ALPP, ALS2, ALS2CL, ALX1, ALX3, ALX4, ALYREF, AMACR, AMANZI, AMBP, AMBRA1, AMD1, AMD1P1, AMDHD1, AMDHD2, AMER1, AMER2, AMER3, AMFR, AMH,
AMHR2, AMIGO1, AMIGO2, AMIGO3, AMMECR1, AMMECR1L, AMN, AMN1, AMN1-AS1, AMOT, AMOTL1, AMOTL2, AMPD2, AMPD3, AMPH, AMT, AMY2B, AMZ1, AMZ2, AMZ2P1, ANAPC1, ANAPC10, ANAPC11, ANAPC13, ANAPC15,
ANAPC16, ANAPC2, ANAPC4, ANAPC5, ANAPC7, ANG, ANGEL1, ANGEL2, ANGPT1, ANGPTL1, ANGPTL2, ANGPTL3, ANGPTL4, ANGPTL5, ANGPTL6, ANGPTL7, ANGPTL8, ANHX, ANK1, ANK2, ANK3, ANKAR, ANKDD1A, ANKDD1B, ANKEF1,
ANKFN1, ANKFY1, ANKH, ANKHD1, ANKHD1-DT, ANKHD1-EIF4EBP3, ANKIB1, ANKK1, ANKLE1, ANKLE2, ANKMY1, ANKMY2, ANKRA2, ANKRD1, ANKRD10, ANKRD11, ANKRD11-AS2, ANKRD11-AS3, ANKRD11-DT, ANKRD12, ANKRD13A, ANKRD13B, ANKRD13C, ANKRD13C-DT, ANKRD13D,
ANKRD16, ANKRD17, ANKRD17-DT, ANKRD18B, ANKRD18EP, ANKRD19P, ANKRD2, ANKRD20A1, ANKRD20A11P, ANKRD20A18P, ANKRD20A3P, ANKRD20A5P, ANKRD20A8P, ANKRD22, ANKRD23, ANKRD24, ANKRD26, ANKRD26P3, ANKRD26P4, ANKRD27, ANKRD28, ANKRD29, ANKRD30A, ANKRD30B, ANKRD30BL,
ANKRD31, ANKRD33, ANKRD33B, ANKRD33BP1, ANKRD34A, ANKRD34B, ANKRD34C-AS1, ANKRD35, ANKRD36, ANKRD36B, ANKRD36BP2, ANKRD36C, ANKRD37, ANKRD39, ANKRD40, ANKRD40CL, ANKRD42, ANKRD42-DT, ANKRD44, ANKRD44-AS1, ANKRD45, ANKRD46, ANKRD49, ANKRD50, ANKRD52,
ANKRD53, ANKRD54, ANKRD55, ANKRD55-AS1, ANKRD6, ANKRD60, ANKRD62, ANKRD63, ANKRD65, ANKRD7, ANKRD9, ANKS1A, ANKS1B, ANKS3, ANKS6, ANKUB1, ANKZF1, ANLN, ANO1, ANO10, ANO2, ANO3, ANO4, ANO6, ANO7,
ANO8, ANO9, ANOS1, ANP32A, ANP32AP1, ANP32B, ANP32BP1, ANP32E, ANPEP, ANTKMT, ANTXR1, ANTXR2, ANTXRL, ANXA1, ANXA11, ANXA13, ANXA2, ANXA2R, ANXA2R-AS1, ANXA3, ANXA4, ANXA5, ANXA6, ANXA7, ANXA8,
ANXA8L1, ANXA9, AOAH, AOAH-IT1, AOC1, AOC3, AOC4P, AOPEP, AOX1, AOX2P, AP000240.1, AP000255.1, AP000282.1, AP000302.1, AP000317.1, AP000345.2, AP000347.2, AP000350.5, AP000350.6, AP000355.1, AP000356.1, AP000424.2, AP000547.3, AP000553.2, AP000553.3,
AP000593.3, AP000640.1, AP000692.2, AP000697.1, AP000721.2, AP000753.1, AP000757.2, AP000763.4, AP000769.2, AP000777.1, AP000781.1, AP000808.1, AP000842.1, AP000864.1, AP000873.3, AP000873.4, AP000879.1, AP000879.2, AP000892.1, AP000894.3, AP000894.4, AP000907.2, AP000911.1, AP000915.2, AP000919.4,
AP000936.1, AP000943.1, AP000944.1, AP001005.3, AP001011.1, AP001025.1, AP001029.1, AP001046.1, AP001062.1, AP001062.2, AP001062.3, AP001063.1, AP001065.2, AP001094.1, AP001107.2, AP001107.3, AP001107.4, AP001107.5, AP001107.6, AP001116.1, AP001157.1, AP001160.2, AP001160.3, AP001172.1, AP001172.2,
AP001178.1, AP001178.2, AP001178.3, AP001180.4, AP001189.3, AP001189.5, AP001198.2, AP001208.1, AP001266.1, AP001266.2, AP001267.1, AP001267.2, AP001267.4, AP001269.4, AP001318.1, AP001330.1, AP001341.1, AP001363.2, AP001372.1, AP001412.1, AP001429.1, AP001432.1, AP001434.1, AP001437.1, AP001439.1,
AP001442.1, AP001453.1, AP001453.2, AP001458.1, AP001469.1, AP001469.2, AP001469.3, AP001476.1, AP001476.2, AP001476.3, AP001496.2, AP001505.1, AP001595.1, AP001596.1, AP001610.3, AP001615.1, AP001619.1, AP001619.2, AP001625.1, AP001625.2, AP001626.1, AP001628.2, AP001893.3, AP001922.3, AP001922.6,
AP001970.1, AP001972.1, AP001972.4, AP001978.1, AP002008.1, AP002336.1, AP002336.2, AP002340.1, AP002360.2, AP002433.1, AP002478.2, AP002505.1, AP002761.2, AP002761.4, AP002770.1, AP002812.2, AP002812.5, AP002815.1, AP002856.3, AP002892.2, AP002907.1, AP003027.1, AP003031.1, AP003059.2, AP003064.1,
AP003064.2, AP003068.1, AP003071.1, AP003071.3, AP003071.4, AP003086.1, AP003096.1, AP003100.1, AP003117.2, AP003119.1, AP003119.3, AP003128.1, AP003170.3, AP003170.4, AP003174.1, AP003306.2, AP003355.2, AP003385.3, AP003392.4, AP003396.3, AP003419.2, AP003419.3, AP003465.2, AP003467.1, AP003471.1,
AP003472.2, AP003476.1, AP003555.1, AP003555.2, AP003559.1, AP003680.1, AP003717.1, AP003718.1, AP003774.1, AP003785.1, AP003900.1, AP004609.1, AP004609.3, AP005120.1, AP005121.1, AP005121.2, AP005131.1, AP005131.2, AP005131.3, AP005136.3, AP005137.2, AP005203.1, AP005262.2, AP005264.1, AP005264.3,
AP005271.1, AP005273.1, AP005329.2, AP005329.3, AP005357.1, AP005432.1, AP005432.2, AP005482.2, AP005899.1, AP005901.2, AP006219.1, AP006259.1, AP006287.2, AP006333.1, AP006333.2, AP006545.1, AP006565.1, AP006587.1, AP006621.1, AP006621.4, AP006623.1, AP006748.1, AP007216.1, AP007216.2, AP1AR,
AP1B1, AP1B1P1, AP1B1P2, AP1G1, AP1G2, AP1M1, AP1M2, AP1M2P1, AP1S1, AP1S2, AP1S3, AP2A1, AP2A2, AP2B1, AP2B1P1, AP2M1, AP2S1, AP3B1, AP3B2, AP3D1, AP3M1, AP3M2, AP3S1, AP3S1P1, AP3S2,
AP4B1, AP4B1-AS1, AP4E1, AP4M1, AP4S1, AP5B1, AP5M1, AP5S1, AP5Z1, APAF1, APBA1, APBA2, APBA3, APBB1, APBB1IP, APBB2, APBB3, APC, APC2, APCDD1, APCDD1L, APCDD1L-DT, APCS, APEH, APEX1,
APEX2, APH1A, APH1B, API5, APIP, APLF, APLN, APLP1, APLP2, APMAP, APOA4, APOBEC2, APOBEC3A, APOBEC3B, APOBEC3B-AS1, APOBEC3C, APOBEC3D, APOBEC3F, APOBEC3G, APOBEC3H, APOBR, APOC1, APOC2, APOC3, APOC4,
APOE, APOF, APOH, APOL1, APOL2, APOL3, APOL4, APOL6, APOLD1, APOLTP, APOM, APOO, APOOL, APP, APP-DT, APPBP2, APPL1, APPL2, APRG1, APRT, APTR, APTX, AQP1, AQP10, AQP11,
AQP2, AQP3, AQP4, AQP4-AS1, AQP5, AQP5-AS1, AQP6, AQP7, AQP8, AQR, AR, ARAF, ARAP1, ARAP2, ARAP2-AS1, ARAP3, ARB2A, ARC, ARCN1, AREG, AREL1, ARF1, ARF3, ARF4, ARF5,
ARF6, ARFGAP1, ARFGAP2, ARFGAP3, ARFGEF1, ARFGEF1-DT, ARFGEF2, ARFGEF3, ARFIP1, ARFIP2, ARFRP1, ARG1, ARG2, ARGLU1, ARHGAP1, ARHGAP10, ARHGAP11A, ARHGAP11B-DT, ARHGAP12, ARHGAP15, ARHGAP17, ARHGAP18, ARHGAP19, ARHGAP19-SLIT1, ARHGAP20,
ARHGAP21, ARHGAP22, ARHGAP23, ARHGAP24, ARHGAP25, ARHGAP26, ARHGAP26-AS1, ARHGAP27, ARHGAP27P1-BPTFP1-KPNA2P3, ARHGAP28, ARHGAP29, ARHGAP29-AS1, ARHGAP30, ARHGAP31, ARHGAP31-AS1, ARHGAP32, ARHGAP33, ARHGAP35, ARHGAP36, ARHGAP39, ARHGAP4, ARHGAP40, ARHGAP42, ARHGAP42-AS1, ARHGAP42P3,
ARHGAP44, ARHGAP44-AS1, ARHGAP45, ARHGAP5, ARHGAP6, ARHGAP8, ARHGAP9, ARHGDIA, ARHGDIB, ARHGDIG, ARHGEF1, ARHGEF10, ARHGEF10L, ARHGEF11, ARHGEF12, ARHGEF15, ARHGEF16, ARHGEF17, ARHGEF17-AS1, ARHGEF18, ARHGEF19, ARHGEF19-AS1, ARHGEF2, ARHGEF2-AS1, ARHGEF2-AS2,
ARHGEF25, ARHGEF26, ARHGEF26-AS1, ARHGEF28, ARHGEF3, ARHGEF33, ARHGEF35, ARHGEF37, ARHGEF38, ARHGEF39, ARHGEF4, ARHGEF4-AS1, ARHGEF40, ARHGEF6, ARHGEF7, ARHGEF7-AS2, ARHGEF9, ARID1A, ARID1B, ARID2, ARID3A, ARID3B, ARID3C, ARID4A, ARID4B,
ARID5A, ARID5B, ARIH1, ARIH2, ARIH2OS, ARK2C, ARK2N, ARL1, ARL10, ARL11, ARL13B, ARL14, ARL14EP, ARL14EP-DT, ARL14EPL, ARL14EPP1, ARL15, ARL16, ARL2, ARL2-SNX15, ARL2BP, ARL2BPP10, ARL2BPP5, ARL2BPP6, ARL3,
ARL4A, ARL4C, ARL4D, ARL5A, ARL5AP3, ARL5B, ARL5C, ARL6, ARL6IP1, ARL6IP4, ARL6IP5, ARL6IP6, ARL8A, ARL8B, ARL8BP1, ARL9, ARLN, ARMC1, ARMC10, ARMC12, ARMC2, ARMC3, ARMC5, ARMC6, ARMC7,
ARMC8, ARMC9, ARMCX1, ARMCX2, ARMCX3, ARMCX4, ARMCX5, ARMCX5-GPRASP2, ARMCX6, ARMH1, ARMH2, ARMH3, ARMH4, ARNT, ARNT2, ARNT2-AS3, ARNT2-DT, ARPC1A, ARPC1B, ARPC1BP1, ARPC2, ARPC3, ARPC4, ARPC4-TTLL3, ARPC5,
ARPC5L, ARPIN, ARPIN-AP3S2, ARPP19, ARPP21, ARPP21-AS1, ARRB1, ARRB2, ARRDC1, ARRDC1-AS1, ARRDC2, ARRDC3, ARRDC3-AS1, ARRDC4, ARSA, ARSB, ARSD, ARSF, ARSG, ARSI, ARSJ, ARSK, ART3, ART4, ART5,
ARTN, ARV1, ARVCF, ARX, AS3MT, ASAH1, ASAH2B, ASAP1, ASAP1-IT2, ASAP2, ASAP3, ASB1, ASB10, ASB11, ASB12, ASB13, ASB14, ASB15, ASB15-AS1, ASB16, ASB16-AS1, ASB17, ASB18, ASB2, ASB5,
ASB6, ASB7, ASB8, ASB9, ASCC1, ASCC2, ASCC3, ASCL1, ASCL5, ASF1A, ASF1B, ASGR1, ASH1L, ASH2L, ASIC1, ASIC2, ASIC3, ASIC4, ASIP, ASL, ASNS, ASNSD1, ASPA, ASPDH, ASPG,
ASPH, ASPHD1, ASPHD2, ASPM, ASPN, ASPNAT, ASPSCR1, ASRGL1, ASS1, ASS1P10, ASS1P12, ASS1P13, ASS1P2, ASS1P3, ASS1P7, ASS1P9, ASTE1, ASTILCS, ASTL, ASTN1, ASTN2, ASXL1, ASXL2, ASXL3, ASZ1,
ATAD1, ATAD2, ATAD2B, ATAD3A, ATAD3B, ATAD3C, ATAD5, ATAT1, ATCAY, ATE1, ATF1, ATF2, ATF3, ATF4, ATF5, ATF6, ATF6-DT, ATF6B, ATF7, ATF7-NPFF, ATF7IP, ATF7IP2, ATG10, ATG101, ATG12,
ATG13, ATG14, ATG16L1, ATG16L2, ATG2A, ATG2B, ATG3, ATG4A, ATG4B, ATG4C, ATG4D, ATG5, ATG7, ATG9A, ATG9B, ATIC, ATL1, ATL2, ATL3, ATM, ATMIN, ATMINP1, ATN1, ATOH1, ATOH7,
ATOH8, ATOSA, ATOSB, ATOSBP1, ATOX1, ATP10A, ATP10D, ATP11A, ATP11A-AS1, ATP11B, ATP11C, ATP12A, ATP13A1, ATP13A2, ATP13A3, ATP13A4, ATP13A5, ATP1A1, ATP1A1-AS1, ATP1A2, ATP1A3, ATP1A4, ATP1B1, ATP1B3, ATP1B4,
ATP23, ATP2A1, ATP2A1-AS1, ATP2A2, ATP2A3, ATP2B1, ATP2B1-AS1, ATP2B2, ATP2B2-IT1, ATP2B3, ATP2B4, ATP2C1, ATP2C2, ATP4A, ATP4B, ATP5F1A, ATP5F1B, ATP5F1BP1, ATP5F1C, ATP5F1D, ATP5F1E, ATP5IF1, ATP5MC1, ATP5MC2, ATP5MC3,
ATP5ME, ATP5MF, ATP5MF-PTCD1, ATP5MFP1, ATP5MFP2, ATP5MFP7, ATP5MG, ATP5MGL, ATP5MGP3, ATP5MJ, ATP5MK, ATP5PB, ATP5PBP1, ATP5PBP2, ATP5PD, ATP5PDP1, ATP5PF, ATP5PFP4, ATP5PO, ATP6AP1, ATP6AP1-DT, ATP6AP2, ATP6V0A1, ATP6V0A2, ATP6V0A4,
ATP6V0B, ATP6V0C, ATP6V0CP3, ATP6V0D1, ATP6V0D1-DT, ATP6V0D2, ATP6V0E1, ATP6V0E1P1, ATP6V0E2, ATP6V0E2-AS1, ATP6V1A, ATP6V1B1, ATP6V1B1-AS1, ATP6V1B2, ATP6V1C1, ATP6V1C2, ATP6V1D, ATP6V1E1, ATP6V1E2, ATP6V1F, ATP6V1FP1, ATP6V1G1, ATP6V1G1P4, ATP6V1G2, ATP6V1G2-DDX39B,
ATP6V1H, ATP7A, ATP7B, ATP7BP1, ATP8A1, ATP8A2, ATP8B1, ATP8B1-AS1, ATP8B2, ATP8B3, ATP8B4, ATP8B5P, ATP9A, ATP9B, ATPAF1, ATPAF2, ATPSCKMT, ATR, ATRAID, ATRN, ATRNL1, ATRX, ATXN1, ATXN10, ATXN1L,
ATXN2, ATXN2-AS, ATXN2L, ATXN3, ATXN7, ATXN7L1, ATXN7L2, ATXN7L3, ATXN7L3-AS1, ATXN7L3B, ATXN8OS, AUH, AUNIP, AUP1, AURKA, AURKAIP1, AURKB, AURKBP1, AURKC, AUTS2, AVEN, AVIL, AVL9, AVP, AVPI1,
AVPR1A, AVPR1B, AVPR1B-DT, AVPR2, AWAT2, AXDND1, AXIN1, AXIN2, AXL, AZGP1, AZGP1P1, AZGP1P2, AZI2, AZIN1, AZIN2, AZU1, AZU1P1, B2M, B3GALNT1, B3GALNT2, B3GALT4, B3GALT5, B3GALT5-AS1, B3GALT6, B3GALT9,
B3GAT1, B3GAT2, B3GAT3, B3GLCT, B3GNT2, B3GNT3, B3GNT4, B3GNT5, B3GNT6, B3GNT7, B3GNT9, B3GNTL1P1, B3GNTL1P2, B4GALNT1, B4GALNT2, B4GALNT2P1, B4GALNT3, B4GALNT4, B4GALT1, B4GALT1-AS1, B4GALT2, B4GALT3, B4GALT4, B4GALT5, B4GALT6,
B4GALT7, B4GAT1, B4GAT1-DT, B9D1, B9D2, BAALC, BABAM1, BABAM2, BABAM2-AS2, BACC1, BACE1, BACE1-AS, BACE2, BACH2, BAD, BAG1, BAG2, BAG3, BAG4, BAG5, BAG6, BAHCC1, BAHD1, BAIAP2, BAIAP2-DT
